# regulation of axonogenesis (GO:0050770)

Organism: Caenorhabditis elegans
Source: WormEnrichr library GO Biological Process 2018
Set type: genes annotated to a Gene Ontology biological process

Genes (25):
- mab-20 (Semaphorin-2A)
- lad-2 (Ig-like domain-containing protein;Neuroglian)
- vab-1 (Ephrin receptor 1)
- ceh-17 (Homeobox protein ceh-17)
- tax-2 (Cyclic nucleotide-binding domain-containing protein)
- sad-1 (Serine/threonine kinase SAD-1)
- unc-76 (MitMem_reg domain-containing protein;UNC-76)
- ttx-3 (LIM/homeobox protein ttx-3)
- unc-37 (Transcription factor unc-37)
- plx-2 (Plexin-2)
- swan-1 (WD_REPEATS_REGION domain-containing protein)
- ebax-1 (SWIM-type domain-containing protein)
- daf-11 (Receptor-type guanylate cyclase daf-11;guanylate cyclase)
- pak-1 (Serine/threonine-protein kinase pak-1)
- unc-4 (Homeobox protein unc-4)
- unc-104 (Kinesin-like protein unc-104)
- unc-51 (Serine/threonine-protein kinase unc-51)
- efn-4 (Ephrin-4)
- max-2 (Serine/threonine-protein kinase max-2;non-specific serine/threonine protein kinase)
- plx-1 (Sema domain-containing protein)
- unc-69 (Short coiled-coil protein;Short coiled-coil protein homolog)
- pak-2 (Serine/threonine-protein kinase pak-2)
- sup-17 (Disintegrin and metalloproteinase domain-containing protein 10 homolog)
- tax-4 (Cyclic nucleotide-gated channel)
- hst-2 (Heparan sulfate 2-O-sulfotransferase hst-2)
